# protein import into nucleus

Organism: Homo sapiens
Source: Harmonizome dataset GO Biological Process Annotations 2025
Set type: biological process
Association: gene-biological process associations from curated gene annotations
Measurement: association by literature curation

The directed movement of a protein from the cytoplasm to the nucleus. (Gene Ontology, GO_0006606)

Genes (81):
- TPR (translocated promoter region, nuclear basket protein)
- IPO9 (importin 9)
- NUP62 (nucleoporin 62)
- MMAB (metabolism of cobalamin associated B)
- TNPO2 (transportin 2)
- RANBP6 (RAN binding protein 6)
- NUP93 (nucleoporin 93)
- POM121 (POM121 transmembrane nucleoporin)
- IPO7 (importin 7)
- MAP4K5 (mitogen-activated protein kinase kinase kinase kinase 5)
- NUP214 (nucleoporin 214)
- RPAIN (RPA interacting protein)
- BCL3 (BCL3 transcription coactivator)
- NUP133 (nucleoporin 133)
- RGPD8 (RANBP2 like and GRIP domain containing 8)
- KPNA6 (karyopherin subunit alpha 6)
- NUP98 (nucleoporin 98 and 96 precursor)
- NPAP1 (nuclear pore associated protein 1)
- KPNA1 (karyopherin subunit alpha 1)
- HEATR3 (HEAT repeat containing 3)
- NUP54 (nucleoporin 54)
- SPRN (shadow of prion protein)
- NUTF2 (nuclear transport factor 2)
- APPL1 (adaptor protein, phosphotyrosine interacting with PH domain and leucine zipper 1)
- SIRT6 (sirtuin 6)
- PHB2 (prohibitin 2)
- CSE1L (chromosome segregation 1 like)
- RGPD4 (RANBP2 like and GRIP domain containing 4)
- RGPD5 (RANBP2 like and GRIP domain containing 5)
- TERT (telomerase reverse transcriptase)
- NUP50 (nucleoporin 50)
- IPO13 (importin 13)
- EIF4ENIF1 (eukaryotic translation initiation factor 4E nuclear import factor 1)
- IPO11 (importin 11)
- KPNA4 (karyopherin subunit alpha 4)
- NUP188 (nucleoporin 188)
- RANBP17 (RAN binding protein 17)
- TNPO3 (transportin 3)
- PTTG1IP (PTTG1 interacting protein)
- SEC13 (SEC13 homolog, nuclear pore and COPII component)
- RGPD3 (RANBP2 like and GRIP domain containing 3)
- RAN (RAN, member RAS oncogene family)
- TSC2 (TSC complex subunit 2)
- KPNA2 (karyopherin subunit alpha 2)
- NPM1 (nucleophosmin 1)
- KPNB1 (karyopherin subunit beta 1)
- NUP155 (nucleoporin 155)
- RGPD2 (RANBP2 like and GRIP domain containing 2)
- NUP35 (nucleoporin 35)
- POM121C (POM121 transmembrane nucleoporin C)
- NUP85 (nucleoporin 85)
- FAM53B (family with sequence similarity 53 member B)
- POM121L2 (POM121 transmembrane nucleoporin like 2)
- IPO5 (importin 5)
- NUP88 (nucleoporin 88)
- KPNA3 (karyopherin subunit alpha 3)
- AKIRIN2 (akirin 2)
- NUP107 (nucleoporin 107)
- FAM53A (family with sequence similarity 53 member A)
- AKT1 (AKT serine/threonine kinase 1)
- RPL23 (ribosomal protein L23)
- IPO8 (importin 8)
- IPO4 (importin 4)
- APPL2 (adaptor protein, phosphotyrosine interacting with PH domain and leucine zipper 2)
- PPP1R10 (protein phosphatase 1 regulatory subunit 10)
- NUP153 (nucleoporin 153)
- FAM53C (family with sequence similarity 53 member C)
- STK24 (serine/threonine kinase 24)
- RGPD1 (RANBP2 like and GRIP domain containing 1)
- STAT3 (signal transducer and activator of transcription 3)
- PRICKLE1 (prickle planar cell polarity protein 1)
- KPNA7 (karyopherin subunit alpha 7)
- E2F3 (E2F transcription factor 3)
- SYK (spleen associated tyrosine kinase)
- RANBP2 (RAN binding protein 2)
- MMP12 (matrix metallopeptidase 12)
- HIKESHI (heat shock protein nuclear import factor hikeshi)
- TNPO1 (transportin 1)
- STK4 (serine/threonine kinase 4)
- ADAR (adenosine deaminase RNA specific)
- KPNA5 (karyopherin subunit alpha 5)

Link: http://amigo.geneontology.org/amigo/term/GO:0006606
